Acute myeloblastic leukemia with maturation
Homo sapiens, Enrichr library Rare Diseases AutoRIF ARCHS4 Predictions

Set type: genes associated with a disease
Resource: https://amp.pharm.mssm.edu/geneshot/

Genes (200):
LENG8, CSK, TYK2, NDOR1, APBB1IP, NOP9, PIK3R5, AP5B1, TNFRSF1B, ARHGAP45, CIC, MCL1, SRCAP, TCIRG1, EML3, LCP1, ARAP1, CRTC2, STAT6, ATXN7L3, RASAL3, RP11-488L18.4, OGFR, TMEM259, CYTH1,
KDM5C, FMNL1, CHST11, GNAI2, STAT5B, CARMIL2, TLN1, CLCN7, DNM2, BAZ2A, MAPKAPK2, MOGS, PBX2, SART1, U2AF2, UPF1, CMTR1, KLF13, ELF4, TMC8, SMAP2, NRROS, PACS1, ARHGAP30, SMCR8,
ADAR, IL17RA, ZNF865, ZNF710, TMC6, SZRD1, ACTR2, LRCH4, FERMT3, VASP, WDR1, SYK, SP1, ARHGEF1, DOCK2, MSN, AKNA, NOP53, PLCB2, PHRF1, LYN, NCKAP1L, DOK3, TNFRSF14, KLF16,
GRK2, WIPF1, TBC1D2B, SUN2, GAK, CTDSP1, STXBP2, ZNF592, HDAC7, CPSF7, SPI1, RELT, PARVG, LMNB1, CLASRP, HNRNPL, EFHD2, PPP6R1, XPO6, SH3BP1, ARHGAP27, SEPTIN9, ZDHHC5, PRKCD, ATXN2L,
MAP3K3, HIRA, LGALS9, MGAT1, TNIP1, DDX17, PKN1, ELL, KMT2B, PIK3CD, UBR4, DENND4B, TGFB1, DIAPH1, MYH9, LAPTM5, TRIM25, MAN2B1, ARHGAP4, PRMT2IP, LDB1, RAPGEF1, INPP5D, PPP1R9B, RPS6KA1,
XAB2, PPP1R18, GMIP, SIPA1, RASGRP2, SF1, ATP2A3, TATDN2, ARHGEF2, CSNK1G2, TEP1, EHBP1L1, STK40, GATAD2A, STAT5A, UBTF, SUPT6H, ADGRE5, REXO1, ACIN1, NUP210, PRRC2A, HTT, NBEAL2, WAS,
UNC13D, NADK, HNRNPUL1, PTPN6, WDR81, NFKB2, FBRS, HCK, ADCY7, RAB35, RIN3, CNOT3, MACROH2A1, TTC7A, SBNO2, ANAPC2, RASSF5, NLRC5, UNC93B1, KDM2A, PTK2B, MLLT6, DOCK8, RAVER1, MYO9B,
PTBP1, ISY1-RAB43, IKZF1, MYO1G, IGF2R, ARHGEF18, SYMPK, SPN, SRRM2, POM121, ABCA7, TRAPPC10, HCLS1, PARP10, USP19, HLA-B, GRK6, DCAF15, KHNYN, CORO1A, MTA2, ABCC1, CCAR2, THEMIS2, TRRAP
